Organism: Homo sapiens
Source: Harmonizome dataset Pathway Commons Protein-Protein Interactions
Set type: interacting protein
Association: protein-protein associations from low-throughput or high-throughput protein-protein interaction data
Measurement: association by data aggregation

Genes (492):
RPS6KA5, LRBA, SEC61A1, RRAS, PLA2G4A, WNK4, CDC42SE2, SNTB2, UBC, MVP, NEK9, ILK, VPS33B, ARL2, SNX27, DUSP3, VPS33A, PRKCQ, SNX9, SNX8, RAB3GAP2, SNF8, PACSIN2, MAP2K3, ARHGEF10L,
EXOC1, ATP6V1C2, VPS26A, DYNC1LI1, RAB35, TNK1, HGS, DTNBP1, NRAS, BCAP31, OTOF, TRAPPC5, ARFGEF2, RAB8A, VPS45, STAT1, ABR, RAB5A, HSPH1, VPS16, SPP1, CD86, COPB2, ADRM1, DOCK5,
CDK5, RPS6KA1, RAB20, LAMP1, STOML2, NAGLU, STAT6, NF2, PRKAA1, CLTA, SCAMP3, GOLIM4, AP1S1, APPL2, DYNC1LI2, SLC30A9, ARAP3, RAP1A, SACM1L, SNAP23, SH3GL2, NEDD1, RAB7A, TAOK1, COPE,
CDIPT, RHEB, HIP1, ARFGEF1, OSBPL8, KIF5B, MYO6, ARL15, TRAPPC4, COG3, SCAMP1, RAB21, AP2M1, TLN1, ZFPL1, GPRC5A, STX4, MBP, STAM, STX5, STK38, CHEK1, STAT5A, PRKAG1, BNIP1,
BLOC1S2, MVB12A, VASP, COPZ1, UNC93B1, SNX1, GRTP1, GOSR2, VPS37B, BLOC1S1, TBC1D10B, SDF4, NCSTN, CKAP5, COG5, CD28, GOLT1B, STXBP3, SEC61B, ATP6V0C, SEPTIN9, SNAP29, RAB25, ZWILCH, ERBIN,
CDC42, MAPKAPK2, GNA11, PRKAB1, KIF11, LYN, AP2A2, ARHGAP1, NKIRAS2, MYOF, TBC1D1, PHLDA2, WLS, NEU1, ARCN1, VPS35, SCFD2, SNX6, CLN5, GALC, KNTC1, RSU1, WDFY3, VAMP3, EXOC7,
SNX12, ARAF, RAB13, SCAMP4, TGFBRAP1, TMED1, OSBPL11, VPS51, SNX2, PPT1, SMC1A, GSN, BIN1, VPS29, COG4, WASHC5, MCM2, LMTK1, PPP1CA, KLC1, AP2B1, TM9SF1, SCAMP2, SNAPIN, WASHC4,
HAX1, STXBP2, SMC3, ROCK1, MAP2K4, OSBP, EPHB2, PCNA, ERGIC2, ATP6V1B2, WDFY1, HTT, HAUS1, ERGIC1, CTSA, RIN1, PDS5B, USE1, IST1, GOLPH3, GADD45GIP1, ATP6V1A, YKT6, CIB1, XPO4,
TJP2, PDZD8, SMC4, SEPTIN10, BLOC1S4, DCTN2, ANXA9, ARHGEF26, EGFR, PRKDC, COPB1, PRKAR2A, JAK1, GTPBP1, REPS1, LEMD3, RBX1, NIBAN2, PMF1, GOLGA7, DOCK1, SH2D3A, SNX5, AP3S1, PPP2R2A,
VPS36, GM2A, HAUS3, MAPK13, EPB41L5, SLC12A2, PIK3R4, STARD7, PCTP, API5, MAD2L1, ATP6V1H, IRF9, SNX13, VPS18, BAIAP2, STX12, ARL5A, CLCN7, XPNPEP1, ANKFY1, HLA-B, SPC25, PLEKHF2, PDCD4,
PSEN1, SNX17, RABL2A, EPB41L2, TXLNA, RAB18, TAP2, ERLIN2, SH3GLB2, HIP1R, PICK1, SLC12A3, PLEK2, VTA1, RHOF, MAPK14, NSF, DGKQ, ARL8B, ARF6, TBC1D9B, EXOC5, TNFAIP8, ACSF2, STEAP3,
FERMT1, MAPK1, KLC4, RANBP1, RIC8A, SFT2D2, CPLX1, XPO7, ATG3, CALM1, ATR, STAT5B, RAB1A, NAPA, VAPA, ECSIT, CSNK2A2, EXPH5, PTK2B, TRIM28, RAB9A, FKBP9, SNX4, GNAQ, ARFRP1,
MOSPD2, ARL6IP1, MAPK3, VRK1, RAC1, SH3BP1, RAB43, MAP2K2, GSK3B, PTPN6, LSG1, SEC31A, PIK3R1, SGK3, XPOT, PTK2, RALA, RAP2B, DNM1L, CD80, GOLPH3L, VPS25, PDS5A, PLEKHA1, AGK,
TAOK3, TAP1, OXSR1, SNX15, PGAM5, RALB, SCARB2, STX17, WASH2P, ARHGEF1, HOOK1, AP3M1, PPM1B, EXOC3, ANAPC7, NAPG, GAPVD1, RHOG, CAB39, KLC2, LAMP2, GDI2, FGD4, RPS6KA3, DYNLL1,
FIG4, AP3B1, SELENBP1, DYNLRB1, VPS28, ELMO3, YIF1A, RUFY1, SLC12A1, LIN7C, RRAS2, TRAPPC3, CALR, ANXA6, CD46, TSG101, PCYOX1, CDC23, RHOT2, PITPNA, STX18, GOSR1, SEC61G, TBC1D17, LAMTOR3,
SEPTIN8, LANCL1, STAT3, EHD4, USO1, RHOT1, SNX7, SYNJ2BP, RMND1, DOP1B, NEK6, TBC1D15, CDK11A, FLII, STX3, MAPK8, FNBP1L, CLPB, NCAPG, AP2A1, RELT, MTOR, SEL1L, PHLDA3, CDC42BPB,
PTP4A1, NF1, AP3D1, RAP1GDS1, ACAP2, GOPC, SNX14, PPP2R1B, EXOC2, ATP6V1E1, ARHGAP18, CDC42BPG, EXOC8, RAB1B, SEPTIN7, SMAD4, TTC19, PITPNM1, RINT1, SYK, CASK, ARHGAP17, SHD, TUBGCP2, NAAA,
VPS11, CSNK1D, MON2, SH3GLB1, CHP1, CHMP6, SIGMAR1, MOB1B, PSAP, RANGAP1, SCYL1, PTPN1, SEPTIN2, VAPB, RAB2A, CLASP2, FGD3, USP9X, SLC4A4, TSC1, URGCP, KHDRBS1, SKP1, VPS39, ATP6V1D,
STX7, SEPTIN11, ERBB3, TTI1, SEC22B, TELO2, ARHGAP8, PLIN3, CTNNB1, RPS6KA4, NUBP1, TBC1D4, SLC12A6, EHD1, SMAD2, RAB5B, TAGLN2, PTPN9, MAP1S, WNK1, ITPK1, ABI1, NUDC, RB1, NOL3,
GBF1, DIAPH1, DYNC1I2, VAC14, GBA1, CISD2, CDK1, ZW10, EXOC6, VPS52, CUX1, HOOK2, ARHGEF2, SNX3, OSBPL3, RHOA, EXOC4

Gene list: STK39
serine threonine kinase 39. This gene encodes a serine/threonine kinase that is thought to function in the cellular stress response pathway. The kinase is activated in response to hypotonic stress, leading to phosphorylation of several cation-chloride-coupled cotransporters. The catalytically active kinase specifically activates the p38 MAP kinase pathway, and its interaction with p38 decreases upon cellular stress, suggesting that this kinase may serve as an intermediate in the response to cellular stress. [provided by RefSeq, Jul 2008] (NCBI Entrez Gene Database, 27347)
Link: http://www.ncbi.nlm.nih.gov/gene/27347
